microRNA set: GGCUGUG
Species: Homo sapiens
Database: miEAA, miRBase Seed family mature

microRNAs (1):
hsa-miR-7974
